Organism: Homo sapiens
Source: ChEA3, GTEx co-expression library
Content: the 300 genes whose expression follows the factor's most closely across GTEx samples

Co-expressed genes (300):
SWSAP1 NMI TRIM21 CARD8-AS1 VMA12 RPS6KA1 LINC00528 TIPE2 ARHGDIB LAT2 AP5B1 ZNF230 RGS19 ICAM3 MSRB1 TIRAP ARL11 NCF1C IL10RB XKR8 SNX20 C16orf54 VIM-AS1 SNX11 PRR13
CD53 FADD IRF2 DOK3 S1PR4 CORO1A SCNM1 MYD88 PIGBOS1 NCF1B MXD3 MED11 MOB3A VAV1 C6orf47 GMFG SOWAHD PTPN6 GAPT WRAP73 SHKBP1 TLR6 CYBC1 IGFLR1 H3-3A
PIK3CD-AS1 VASP FRAT2 MSL3 GPSM3 ARHGAP30 TLR9 B9D2 CYB5R4 NCF1 DHRS13 TLR1 RASGRP4 GPR132 GMIP PTAFR TASL TREML2 GRK6 NCF4 C14orf93 SLC12A9 HCG27 HCLS1 CCNDBP1
SASH3 PSMB8-AS1 NLRP12 BATF SIRPB2 SLC9A8 FUT7 SP110 LILRA2 TBXAS1 IRAK4 IGSF6 PEAK3 BIN2 GPR65 WAS FRAT1 SELPLG RAC2 LYN CLEC4A HCK TEPSIN PIK3CD PIK3CG
RAB8A ZDHHC18 MPPE1 ST20 MED18 NCF2 LINC02285 RIPK3 NFE2 SIGLEC9 LAPTM5 CIDEB C19orf38 EVI2B ARPC4 YIPF1 CEACAM4 FERMT3 NFAM1 ARMC7 RHOG CFP SUPT4H1 GPR141 PPCDC
P2RY13 RNF113A TNFRSF10C NLRC4 APBB1IP FPR1 GIMAP2 USP3 SLC22A4 NCF4-AS1 SYK ZNF552 JAML APOBR TYROBP PIGB GRB2 PPP1R3D RINL DOK1 NADK PSTPIP1 FGD3 CYTH4 NSUN5
NAIF1 NME6 CKLF LRRC25 DPEP2 HAUS4 SPI1 TALDO1 CXorf38 ABTB1 ALOX5 PYCARD CEACAM21 RARA-AS1 ADGRE2 CSF2RA CPPED1 TBCC SECTM1 FLOT2 MYO1F TPK1 LILRA1 CLP1 ZNF319
FCGR1BP UBR5-DT LINC00324 GEMIN7 AIM2 RNASE6 TLR8 LILRB3 CTBS CLEC4E ARPC1B CASP8 ALOX12-AS1 FGR SCYL3 RAB43 QTGAL FCGR2A AQP9 NAA60 CYBA NFE4 ADAM8 CD300LF FCER1G
ZNF586 SMAP2 PELATON COP1 APOBEC3A COTL1 RMC1 AGTRAP LILRA6 LCP1 S100Z BTK KCNE3 ZSWIM3 RNASET2 ISY1 CAP1 ZNF490 MNDA SIGLEC5 SELL IL17RA LST1 ZBTB3 RIN3
DCLRE1C ARHGAP9 RAMAC ARHGAP25 ZNF701 TNFSF8 RAB27A COMMD5 USP10 IL18RAP SIGLEC7 ALOX5AP LIMD2 NSUN3 CXCR1 SIRPB1 STXBP2 C5AR2 CD33 LINC01410 HRH2 VSIR CSF2RB STX10 ASB16-AS1
BACC1 C1orf162 LILRA5 SENCR ZNF564 CWF19L1 OSCAR FFAR2 GPR160 FPR2 NUDT22 ACAP1 IFITM2 TRAF3IP3 PRKCD CSF3R ST8SIA4 LY86 IFNAR2 BIN3 SIGLEC14 SLC31A2 PLBD1 GTF2B MAPK14
RGL4 HLA-C TFEB ARRB2 EDEM2 CCDC22 STK16 GCA THEMIS2 UNC93B1 ZMAT5 NAIP PGS1 TTC9C RNF149 ABT1 TBC1D10C ZNF467 ARSG USB1 CCR2 NKAP JAK3 CDA TSEN34

Transcription factor: ZSCAN16 (zinc finger and SCAN domain containing 16)
